KDM4C (lysine demethylase 4C) (part 3 of 3)
Homo sapiens, TFLink, small- and large-scale evidence

Targets, continued:
GET4 HTR1B CHCHD3 ZNF317 GPR143 CAPS2 LIG4 ITPRIP MTFR1 NDUFAF6 HMGCR BRSK1 KXD1 MRPL58 PGGT1B ZDHHC7 WDR45 PI4K2B NPPB RHOT2 SSH1 STMN3 DHX9 BEX3 PIGF
ABRAXAS2 PRELID3B ZNF311 PPP2R3C VDAC3 RBFA OAS3 PRSS23 TOM1 HERC3 PKN2 TCHP CSF1 PPP1R15B SIPA1L3 FIBCD1 TFPI2 NR1H3 ANKS1B LIPT1 COPS5 MRTO4 GINS2 ZNF444 SCNN1G
POLR2H CNOT12 H2AZ2 CCNH MLX COA6 PHF10 SSBP3 CCDC85C ATP6V1H BRD2 IQUB SMAP2 PITX2 HADH STAT5A ZNG1C BEND6 POMK CA13 RAB1B DZIP3 ZFP37 SOBP PKMYT1
MIOS YWHAQ CD9 DPP3 AANAT DENND4C IL17RA MSL1 PDIA5 TCF25 CLPTM1L ZNF567 MTHFD1 CEP170 CCNT1 INPP5B DIO1 WASHC2C STARD9 PTPRE ABCD4 AIRE SMPD2 NIPAL1 KIAA0586
SORD PHKB CSRP2 LYPD5 C6orf52 VRK2 CHAC2 CPSF4 SLC7A7 WFDC6 MRPS26 RHOG PLEKHG3 PLA2G4B DGCR8 APBB3 RNF34 CAT CHD6 USF3 SETD9 UBAC1 CREB3L2 AP1M2 MRPL12
ZNF428 TANGO6 APP CCDC78 C20orf204 MED7 NDUFS6 KDM4B EMSY SYNGR1 ATP6V0C AMER1 ALKBH7 XPA NTN4 FSIP1 TRIM26 AEBP2 TRPS1 RANBP9 TNFSF13 FGF18 PPM1J PGRMC2 HYDIN
GUF1 KIAA1549L TLR5 STXBP4 CDCA5 TXNDC12 CARS2 BMP1 ASAP2 RICTOR PRIMPOL NOTCH1 MALT1 KCMF1 PRUNE1 NPTXR ZNF408 NFYC HSPD1 CAB39L PHF11 WNT8A ZBED1 DSTN ENTHD1
STIMATE TRAPPC13 TRAPPC5 TGIF2 ODAD4 CEP164 RPA1 TPRA1 BZW1 FIS1 CALCOCO1 PLOD2 DUSP14 VPS39 POLR1F MAD2L1BP CC2D1A TP53INP1 NEURL3 RRN3 SLC22A4 SMARCE1 ATE1 LAPTM4B SKIC3
TRIM11 IRX5 IL27 ZNF770 STAP2 NR1I3 BRWD3 IFT25 MAP2K6 RPS8 ZBTB10 LCORL RCOR2 ATP6V1G2-DDX39B DENND5A OGT ENO2 KLHL9 KAT2B USP3 ZC3HC1 TIA1 ADGRF3 ANO8 DGKD
SWAP70 POMGNT2 RIGI PPID TYROBP TOX2 DNPEP SIRAL2 SORL1 DOCK5 PACC1 SIKE1 WDR7 DAB1 CEBPA PLPP5 PFAS ZACN TRAPPC1 SRM NAXE GORASP1 GNAS RHCE UQCC6
TMTC4 CDK11B MYC RASSF7 NBPF9 AP1M1 SLC4A7 TIMM44 H3C1 ARPP21 ARHGAP26 GULP1 EFHD1 GMEB2 PIN4 TRIM7 LPXN ZNF142 PNMA8C CDC42BPB ATP6V0B NUP43 MAP1A DPP7 ADGRE5
MEI1 PHACTR2 PPP1R11 CCDC134 TREX2 TAOK2 COMMD3 FTH1 SYF2 MED18 HSPG2 TBC1D9B UCN3 KDM5B PCSK7 SMIM29 NTAN1 ZNF804B TPX2 DCDC2 ABCA13 RUFY3 GNL1 ABCE1 C12orf42
CCDC59 DDX39A DENND4A LSR GMFG SPATA45 FARP2 LRRC8D SFXN4 CFDP1 MIER3 UBAC2 CISH SOWAHD ZNF775 AASDH SCAND1 TOX IRF3 TRPM6 PHTF1 RAD51B E2F4 ILDR1 PRKAG2
CCDC3 MCM3AP NCOA2 PDXDC1 CHD1L SPOUT1 AGRN LUC7L2 ABCB9 CYP46A1 GCNT7 COL4A6 FDPS EPN1 CEP126 GOLM1 ASMTL GNL3 ZMYM5 SGIP1 HK3 SERBP1 PLVAP C2CD4B QRSL1
MATCAP2 RECQL4 RPS16 MMP25 MYH10 NELFA NT5DC1 PPP2R2D RPAIN ASAH1 ZNF398 SLC27A1 C3orf80 RAN AIPL1 P2RY2 DNAH2 ZKSCAN1 ZSCAN32 NT5C3B GFUS PPARGC1B PDCL QRICH1 NRIP3
CDS1 CEBPB NEIL2 WDR75 LRATD2 RAB28 ACSL4 IL1RAP NOS1AP NR2F6 ABRACL SETD1B USP11 TIRAP YIPF3 EMG1 DERPC GJB2 TTC13 DRC3 SNX27 SMIM26 ZNF507 ZBTB45 SH3GL1
SNRPD2 FANCC HOXA9 UXT EPC2 PAQR4 MYSM1 MAP1LC3B TRERF1 SEC14L5 PAN3 PROM2 TUBGCP6 KCNG3 ATG12 LAT2 PPM1F RASL10B PARD3B USP25 PDHX ADCY3 KIFBP MAP4K4 MDH1B
CLCC1 SLC44A3 ITCH ALDOA TRMO NEK10 IFIT5 VEGFB UBR4 SNX16 ZNF875 LEMD1 MMACHC RHOQ PWWP2A MTIF3 C5orf22 GARIN5A ZNF449 ENPP3 DBF4 IFT46 ADGRE3 SYT13 RNF130
ATXN1L ANKRD49 TAF5 CBARP HOOK3 ZNF836 ARL1 SH3PXD2A TACC3 SAT2 RBM4 RPS19 EIF2AK4 ORMDL2 CNNM2 NECTIN2 ENDOG RFX3 PPAT EP300 TARS3 GSPT1 ZNF771 CIAPIN1 DBNL
ITPA EFCAB11 MTMR11 GSK3B MPC1L HSPB9 BIK YY1 MVK TIMCC NECAP1 SLC16A5 NXT1 PIK3R3 FNBP1 AJUBA SIRT5 POLE2 SDHA ZBTB3 MSRB1 GDE1 TEX10 SMUG1 SCAI
PAFAH1B1 SHTN1 PLA2G6 FANCG TCAIM TRMT13 FHIP1B ZNF879 TPST1 ANKRD28 HS2ST1 ACE NME1 TCEANC DNAAF1 RCOR3 CCT2 SH3RF3 HES7 YOD1 ARHGEF1 DCUN1D5 NUDT17 NME4 MTFMT
DISP2 VAMP4 PRPS2 CREBL2 DAG1 STRADA PINLYP NUP88 RAD54L ERI2 CD46 THBS1 REEP3 M6PR UTP20 ACP6 OTUD3 SCGN TIPARP POLR2M CALR MAP3K4 PEX11A NUP50 MASP2
ADRA2C C10orf53 WDR47 LRRC27 CTU2 ARMC8 CEP55 ATF7 RIPPLY3 ALDH16A1 INTS5 LATS2 PPP2R3B MC5R TRAM1 TMEM97 CTSO CD109 TESK2 RAB18 BPGM SUB1 SNRPB2 PABPC4 MUL1
PFN4 TTPAL FAM114A1 RAVER2 TSPAN4 OSTF1 TMEM208 NAGLU HIPK2 TMEM221 GRB7 FBXO22 DNAAF8 UQCC4 UIMC1 RP2 SLC25A29 GJB5 SLC27A5 RNF146 STARD7 CRYZL1 PTAR1 OXR1 HMGB1
VPS25 CD164 PLIN2 MOSPD3 AIG1 BOD1L1 ATP5ME REV3L WDR38 MAGI1 C17orf100 HOATZ SCAP CA2 DNAJC24 ATP5F1A APH1B ALKBH6 PUF60 SERPINH1 TOPORS RANBP2 STRN ZNF629 CEMIP
PHF3 ING2 DARS1 STIMATE-MUSTN1 XBP1 FAM117A PLEK2 SLC4A4 MTURN TMEM41A GTF2IRD2B ITPR2 NUDT7 ZNF670-ZNF695 MAST4 HDGFL3 CYB5D1 DCPH1 YLPM1 KRCC1 NECAB3 HMG20B EIF3A SMAD5 PHTF2
RUNX1T1 CRBN LRRC34 MTOR MARK2 C5AR1 TNK2 BPNT2 MOGAT1 TMED4 MCAT TARBP1 ECT2 EPCAM FHIP2A MOAP1 RIMS4 FLCN MXRA7 WBP1 SLC7A6OS JUND UGGT2 MAP2 TIMMDC1
AOPEP TBX6 ABCA2 FAM234B MAD2L1 FOXR1 NCBP3 CCDC6 CORO2B RSPH1 PSTK AASS C2orf81 EZR RNMT SYT5 ZNF337 TBC1D17 TWF2 RNF20 POMP USP27X KIF14 CALB2 FMNL2
KDM2A ZNF530 RALGAPB DSTYK NAPG PPM1A ABLIM3 NCAPD2 ECPAS TP53 AKIRIN2 APC BCL7B EID2B BCL7A STK16 KLRG2 ANKRD40 RBM45 C22orf39 PTGES2 HMGA1 B3GNT2 RPS12 TM4SF1
SPRYD4 MAP3K7 CLN6 ZBTB44 BCL9 MBD4 CCL27 SSR3 EMC4 SMNDC1 ABCF2 ESYT1 SEC22B IER5L AAK1 GNPTAB DNAAF9 DCLRE1B DTX3L BICD1 MAGOH SDF2L1 GPAT3 TLE3 POP7
TMEM255B ZNF607 AHRR GIT1 NREP AAAS ZNF746 PPIG UTP15 RNF185 ATG10 UTRN MAP1S MANBAL RRP36 ZCCHC14 JKAMP TMEM18 XAGE5 ALKAL1 ZYX ZNF777 MTF2 RPS27L IL6ST
PEX11G NCOA3 AP5M1 LRP2 CAMSAP3 SNAP25 ZNF214 FXYD6 BORCS5 ZBED8 TMEM80 EXD1 UBE2N SYNJ2 N4BP2L1 DYNLL1 IDS PGGHG SENP6 WBP4 PRKN UNC80 PLA2R1 SUGP2 YIPF2
CCDC13 GPT2 DCAF5 UGDH PIK3C2A RLIM MTNAP1 LAMP3 CLCN6 PRKACA NR2C2AP NCBP1 ATXN10 PAFAH1B3 PIP4K2C TXNRD2 ENY2 VWA5A ZNF143 PTPN12 PHETA1 AMMECR1 SETDB2 SYCE1L ARHGEF37
B4GALT1 RTN4R PTCH2 ROR2 UCKL1 PFKL VPS37C NUBP1 DDX3X STK36 PERP RTL10 DACT3 PRRC2B ONECUT2 GPD2 NADSYN1 CTC1 SETD3 CORO7 MED28 ATP2C1 DNLZ ATP8B1 KHDRBS1
NOC3L KLC3 CLHC1 DEPDC4 SNX10 PEAK1 IARS1 PRRC1 TMEM260 XRCC2 DYRK1A SPPL3 RBBP8NL C4orf33 POLR3D CBX6 LRRC47 CWF19L1 CYP2S1 AK7 ZNF57 EXOC1L IRF2 RALYL SGK1
RPL26 TRAF1 HMBOX1 BLOC1S6 TSNAX-DISC1 SDK1 PHF8 STK33 TMEM248 KCTD16 SETD1A KIF20A ZNF700 SLC35A1 MEX3A FMNL3 RMDN1 ABHD17C MAST2 POM121C BBOF1 PHB1 IL10RA TYK2 USP21
TRAF4 ERP29 TRIM3 PRPF6 PTPDC1 DBN1 RGL2 DNAJC18 DEGS1 MAP2K1 RANGRF ERICH6 TMED5 C19orf12 CRELD2 PRKAR1B IRS2 TCTN1 SNRK MIGA2 TMEM14C SUPT7L NFATC1 ZNF578 ATP6V1B2
MRPL18 PLD2 PDIK1L ADARB1 SRC DNAJB9 CFAP184 ZBTB17 METTL16 SGK2 PHKA1 SOX6 IMMP2L NDEL1 PLA2G15 KLLN SHROOM2 PKD1 SLC35C1 SYBU ZNF852 LSM11 RRAGA RIC8B TAF2
EDF1 CMSS1 PXYLP1 RPUSD1 WHAMM HERPUD2 C19orf48P PGAP2 SSX2IP ELK1 SLC71A2 ARHGAP40 ZNF749 SMPD1 CHD7 UBAP2 PRKD2 SOAT1 SNTB2 GRB10 COL12A1 ZNF510 EFCAB14 NEK2 ATP5MF-PTCD1
RABL3 CCDC32 RCHY1 LIN7B TRIM62 TMEM106C OGFOD2 SPAG5 RTRAF FAM187A MYO1D LCLAT1 KIAA1143 URGCP GM2A SLC25A24 CENPBD1P UAP1 EXOSC6 ESRP1 NPC2 SEC14L1 URB2 H4C1 TBC1D7
PACSIN2 WASF1 CASZ1 TYMP YBX2 ZFPL1 PITPNM2 TBC1D23 TCF7L2 CCDC106 IMMP1L RAI1 XPO5 ATAD3A ANKRD29 RPS6KA5 ARHGDIA INTS12 NASP LYPD1 HNRNPC MERTK UGT3A2 ATP6V0A1 LEMD3
BMP8B ANXA8 LOXL1 YWHAH PDCD11 MCC ORC1 ZNF268 ARFGEF1 SIDT2 E2F8 NANOS1 GON7 SLC75A1 MORC3 SF3B6 HSPA8 NDUFS4 RTCA CLPX PABPN1 KANSL3 MLKL TMEM209 ZNF710
USP13 IPO5 PSAT1 ZC2HC1C NSMCE2 EEF1AKMT1 DDX55 RECQL5 NDRG4 SAXO6 EIF4G1 MPP3 HNRNPA1 CD40 CYP1B1 MTA2 POLR1E PIK3IP1 PEG10 UBXN7 KNTC1 SERTAD2 TAC3 PFKFB3 DIP2B
NINJ1 SERAC1 TWIST2 SCAND3 SH3RF1 PDGFA CHID1 PMPCA ANKRD13C LRIG3 FBRS FANCI AP3M1 STXBP5 ZNF609 NUMA1 CEP44 KRABD5 PGM2 GATC JARID2 INTU CHMP2B C12orf43 MBTPS2
DDX42 PMS1 MIDN CMC4 SGK3 USP38 ZNF431 PLLP PSMG2 ZDHHC14 ADH5 CHTF8 DHX30 TDP1 CACNB1 B3GALT6 ZNF780B C2orf42 TMEM182 CDC42BPG FLYWCH1 MAFG NPRL3 ZNF709 POU2F2
TATDN3 NOL8 CDPF1 COMMD8 CDK20 ALCAM TTC17 NMRAL1 FAM8A1 SLC20A2 CHML SLC39A1 ADAMTS19 PHF1 PLTP RPS25 UFSP2 KLF15 PPP6C SLC25A15 ERCC8 PPP1R17 PDCD2L BRD9 ZNF713
GNPDA2 IL15RA TBCC H1-0 TCF7 PTPRS MRPS34 TENT2 SSR4 MEF2B ISG20L2 ADCY9 PXK UBE2S FASN BHLHE40 BRD8 LRRC75A CFAP418 SCAMP5 TMEM141 YRDC ZNF628 ZFHX3 TUBB4B
BMPER TIMM10 SRXN1 CYB5R3 BAK1 ABHD12 COX15 CYB5B SH2B3 VCPKMT BUB1B KANSL1L MTF1 PI4K2A SHLD2 BHMT2 GRIK4 PCNX3 LRRC20 TRIOBP CUL2 UBE2I BMS1 SLC35A5 HDAC4
ITGA5 WDR76 ALDH6A1 CXCL3 ZNF816 CERS6 AKTIP ANKIB1 ZCCHC2 PSMA2 FUT2 LETMD1 TUT1 SCO2 MISP NUP37 DNMT3B LETM1 ACTN1 CWC15 GDF15 PTMA ZNF33B AREG MMUT
KBTBD4 ZZZ3 DHX36 SLC5A6 KIF19 PPP1R12C PCDH1 C1D PSMA8 NAE1 MIX23 HECTD1 OXSM MFSD11 ATF7IP2 UNC50 PARN SPA17 SF3B2 FYN GLRX5 TRIQK MLLT3 EPHB4 KCTD20
LYPD4 RAVER1 PIK3C3 SNX29 CRISPLD1 LUZP2 NKIRAS2 PPP1R13B EHBP1 HSD17B12 N4BP3 KIRREL1 LZTR1 CHMP4C ADAM22 ACADSB KIF1B PRSS48 SPMIP9 ACTR1A HERC1 TARBP2 SRPK1 MED17 KHDC4
SLC16A6 CAMK1D SGPP1 SUMF1 PIGBOS1 TNNI3K EIPR1 TBR1 ABTB1 BPIFB3 SHPRH IARS2 GOLM2 ATP7B MAP3K11 ACY3 POLK PITPNA SGSM2 ATP2C2 GINS1 MAGEF1 KCNJ5 PSRC1 POLR2G
GLIPR1L1 FGFRL1 PCBD2 DENND5B RAB27A COX5A UGGT1 MYT1L CHGB TTF2 LZTS3 SF3A3 TGFA ADGRV1 AXIN2 F2R SMURF1 PPP4C STEEP1 CCDC127 PDE12 PGM2L1 DCAF6 NBPF12 CRTAP
PIGB HYAL3 SPICE1 UMPS POLQ HIP1R TIGD4 BRAP CUL1 CEP131 MNS1 HEY1 BACE1 GOPC IKBKB ADPGK TCP11L2 CA11 PPM1K CENPN SNX13 HOXA10 ADNP TBC1D32 GABRB2
TMEM50B ACLY CAMTA2 ABI2 MRPL46 EDEM3 APAF1 RNF2 FRMD6 SLC25A42 TIMM8B INAFM1 PAWR MYLIP GPLD1 TRMT11 CAMSAP1 CCDC62 QTRT2 AMMECR1L ACSL3 QNG1 C8orf76 HDAC3 NELFE
PTPN23 EBAG9 TADA2B SLC38A6 TEKT3 GDF9 FAM110C NAA25 CDR2L CCT3 ZNF845 ASF1B DLEU1 TMCC2 PPIL6 CRAMP1 HDGFL2 RAB29 MYO18A USP46 TMEFF2 HIC1 KRTCAP2 GMNN ZSCAN29
NRG3 HSBP1L1 GSTP1 MRPL21 CDC16 BRD4 SRP14 PIERCE1 SLC4A1AP WIPI1 SLC25A45 RNF44 NEK5 USP5 DCTN5 SPG21 C1orf52 DDX6 DHX57 TBC1D14 ATF2 TKT TRMT1L ITGA6 ACTR3B
PRPF19 TP53INP2 STRIP2 ICA1 ZHX3 HORMAD2 NELFCD TM4SF19 FOSB HTR6 RSRP1 GLT8D1 CENPF RASD2 ZNF75D FAM110A ATP8B3 RLIG1 ZNF445 UBR3 HEATR5B POU6F2 MYO1C SH3KBP1 SOCS2
SLC25A4 CFAP20 ANO10 AIRIM ZNF443 VDAC1 YWHAB FAM174C THAP12 NDOR1 GNAZ RAD23A ZNF236 NOP14 FZD7 GAK ASS1 IGKC CYTH1 PARG KLF4 PARP2 FCHO1 ACYP2 SRSF11
MTHFD1L THEM6 DCAF11 DNAAF10 RNF41 KLHDC3 DNPH1 LONP1 ZMYM6 MRPS33 TAF9 RAD50 KRABD3 BABAM1 MAN2A2 GPHN KCNQ2 OR13J1 MUTYH NUP133 FLT3LG MANEAL PMP22 FBXO30 PFKM
DIXDC1 FAM182B ZNF462 HES1 C14orf119 TMEM242 ELMOD2 FAM120A2P SAA1 CABLES1 ZNF354B BUD31 ARID3B ZSCAN12 CENPV PKN3 PLEKHA5 PRR15 TAF1C RTN4RL2 CLCN4 ANAPC11 R3HCC1 TEX14 ACER2
METTL5 MAPK8IP3 USP20 SH3GL3 MAEA TOR1AIP2 NKAPL DYNC1I2 IGSF3 FOXK2 H3-4 DDX47 ZFAND1 ANKS3 SNF8 KMT2B RBM26 SIRT1 STRADB IL10RB ODR4 ERAP1 PARP14 CALCOCO2 C3orf38
SEMA3D GRB14 RAB40C UBL7 GOLGA4 SATL1 ADGRA3 TM9SF1 FUBP3 EPHA10 POLA2 ODAD2 CENPU SLC36A4 TCTA XYLB MMAB PPP3CA WDR73 PPP1R13L COBL SURF1 GLE1 AZI2 BLOC1S5-TXNDC5
KCTD21 AKIP1 MRPL47 FITM2 U2SURP REEP1 SEC11C RASGEF1A KLHL2 MAK16 PLEKHN1 ZMYND15 RPL30 SLC27A2 CIMIP2C PCYOX1L MCTP2 NAPB TRIM24 TRPC4AP COG2 FAM227A ADAMTS15 TMEM203 ZFYVE28
TLE5 TCF3 CHD1 PLS1 H2BC9 ALMS1 SF3A2 USP54 MXRA5 SPTLC2 SLC38A9 ATPSCKMT TCIRG1 LSM3 MYO1B PLSCR3 COPS2 TXNL4A ANGEL2 WDR1 MAGI2 ZNF850 VGLL4 NUDT2 ZNF362
KRT10 MORC2 DYNLT1 MATN2 ZCCHC7 ARID4A HMGCL SYNCRIP IL13RA1 ZNF782 ZFYVE9 GKAP1 IMPDH2 THSD4 MSMO1 ELMO2 KIF15 COPS9 TAF1A STOX1 SLC16A14 TSEN2 RNF24 SLC35F5 OSTC
VSTM2A LYRM2 WDR6 DGKA AREL1 MDC1 FBF1 ZSCAN16 RC3H1 TRIM39 H2BC3 CERK DST CENPB ICAM5 ESCO2 HCFC1 RBM10 SLC18B1 ZFP69 ALDH1A3 SRFBP1 CCDC88A NCAPH CUTC
DNA2 SAV1 SPIDR NT5C3A BRPF3 KDM1B SEH1L CCDC38 CBX5 TLE1 IL11 DIPK1B ERRFI1 RCAN1 BLOC1S1 FBXL12 DNTTIP1 PHAF1 PELO SPRING ADAM9 MRPL40 SPATS2 ASPA RAG2
ZSWIM8 CCDC40 NDUFA2 COMMD7 SYS1-DBNDD2 AFF4 RHBDL2 LOC112694756 ARL3 CELSR1 NRG1 SLC17A8 QTRT1 EXOSC5 NAV1 SH2D7 UHRF2 PPIA GNAI3 NOX5 RNF25 TMEM269 MST1 POLM POLR2E
GPATCH8 ZNF560 SNAP23 SUSD1 SEMA4B FAM217B UBE2D3 LRP3 HUWE1 ZFYVE26 CC2D1B ADPRHL1 WEE1 KRT5 IMPA2 ZNF772 RPL37A MICOS13 RPL7A STEAP3 RFESD XRN2 SLCO6A1 PABIR1 POC1A
POLR3F AVPR1A CD3G EXD2 ARMH3 CDC42SE1 PPP2CA ATN1 ERMP1 STX11 PLAAT3 MAPK10 SERINC5 POLE4 CEP104 PIAS1 HDGF METTL22 OBI1 GJD2 ZBTB39 NDUFAF3 C19orf47 NUP42 TMEM116
ITSN1 IDUA STK38L ZFHX2 POLR1H VWA3B SMARCA1 WBP2 FAM133B BCAS2 CRYL1 NOL9 RAB8B GOLIM4 TSEN34 SMC4 SFXN5 MAGEB16 HJURP TUBGCP2 FDX1 ZNF605 H2BC11 UPRT PGK1
TMEM231 ZNF385B ZNF202 SLC37A2 TRUB2 TRMT2A ATF1 STX5 OR51D1 C5orf24 EEF1AKMT3 PTPN11 GNAT2 SPRYD7 ALG3 DENND11 SDC3 ZNF557 REPS1 SCN9A DNAJC10 B3GNT4 ATF6 HLF INTS15
PDCD6 DGKQ ZNF891 GCDH ADO SLC44A1 NFE2L2 ZPR1 NDUFA1 MFSD8 C3orf52 PRADC1 TEAD1 RNF14 TUBG1 PXMP4 EXO5 CUEDC1 RFPL3 MTERF1 PTPRU CFAP54 HSF2BP LAMA3 DLX4
RAB13 RNASEH2B IQCN KDM2B SCO1 LDHC HAGH FBXO48 NDUFB7 DHRS12 MND1 WDR81 OSCP1 PTCD3 ZC3H15 MSRA C8orf82 ATXN2 CTTN RBBP9 FZR1 ANKRD9 LAMC1 RAD21 FBXL7
NFKB1 NUDT4B DIMT1 NEMP2 JAK1 ODF2 CENPL FBXO27 CCT5 RHOD DCLK3 CHD9 SLC33A2 TTC6 HAUS3 BRD3OS ZBTB35 NET1 SHC1 HARBI1 EIF2B3 NABP2 TMEM134 IRF2BP2 ARHGAP12
CEP72 ZNF674 HMGB3 NUDT8 NICN1 RIOX1 FUCA2 ABCA5 ZNF785 TRIM13 TMEM35B HM13 MRRF KANSL2 ZNF606 DTYMK CCND2 IL17RD UBE2W SND1 C17orf113 ETV7 MORN4 PLEKHA8 NCOA7
PPHLN1 ATP13A2 R3HDM4 CIB1 GCLC RPL21 SLC39A13 HDAC11 VEZF1 PTPRO HCST TPD52 KLHL28 RETREG1 CCDC146 NEK6 KIF3B FAM131A PHIP TMEM272 ZNF75A RNASEK SLC7A6 HDAC7 FCHO2
SLC35E3 TSHZ3 SGSM1 PSMC3IP KEAP1 TRNT1 JOSD1 HLA-DMA XRCC1 NUCB1 MYO10 MTREX PEX2 MLH1 GK NFKBIA SYCE3 MPP2 UBE4A EIF2A TET2 IL15 ITSN2 KATNB1 FBRSL1
EMC7 PNMA1 ANKRD23 HSF1 VAMP1 CTDSPL CIAO1 ZMIZ1 ZNF407 UBXN4 CDCA8 PIGZ PITPNM3 NSD2 DCAF4 PRR7 MCM10 FBXL19 CENPW FIZ1 SLC12A2 EED BRF1 MISO1 NAA35
SIK2 MYCBP2 ZBTB6 BRCC3 CKAP5 CDC73 RUVBL2 NDUFA9 BKGD OTULIN ZNF266 HELZ KCTD14 DNAJB1 EEPD1 QSER1 ZNF668 NAB1 RAPGEF6 NIP7 ARID4B TRAM1L1 BCL2L1 COLEC11 PYGL
ACOT4 TSG101 ZNF98 MAK SLC9A7 PRICKLE1 CDC123 EEF1AKMT4 GTF2A2 HMOX2 SAYSD1 PLEKHF1 UNG CAPN10 SLC30A5 MFN2 CLDN12 PPP4R4 MTX2 ZCCHC4 MSH2 STK25 PHLDA3 ARID5A CCNI
SSH2 HUS1 HACL1 DDX19A BRCA2 MRPL36 ATF7-NPFF IL6R TTC5 PITRM1 ATP1B3 CHST15 ATRN SEMA4C WFDC3 MBD3 RIPOR2 NDNF TMEM128 RTEL1-TNFRSF6B TESMIN ZNF695 APMAP RASEF OR10H1
CTNNB1 SEPTIN10 STKLD1 NINJ2 CFAP299 HOXA5 NF2 CHORDC1 SUZ12 UACA H1-8 CREBRF ADRA2B MPRIP SNX6 GFER MCM9 CCDC22 HSD17B4 APPL1 TIPIN RNF19A WDR43 SARNP CLUH
UBE2B NDUFS1 ARL6IP1 RUNDC1 ZNF691 RIC8A NEDD4L DIPK2A NCEH1 PRDM5 PCNA PIM1 MESD BAZ1B TAF8 FAM177A1 SCAF8 C2orf15 PRKAR2B ACVR1B MYO9B LRRCC1 CEP170B HSPA9 RSPRY1
FAXC PCNX1 VOPP1 WDR13 LRRC8E IRF1 WDR33 CHCHD4 PMM2 ZNF286A WDR48 VWDE NPM3 ATP6AP1 GALNT10 DLL1 GATA3 PLEKHM2 WDR83OS LIN9 LSM14B CLSTN1 PTK2 ABCA4 EIF4EBP2
TPT1 UROD ANAPC4 MITD1 SCLY MIA3 IRX3 FOXO4 BACE2 MB21D2 TRIB1 FBLN1 LAMA2 SUGP1 POR BICD2 OAT ECE2 WAS NFE2L1 LHFPL6 DMXL2 SPO11 GNL2 EIF1AD
TXNRD1 TIMM17B ADAP1 SBF2 PRMT3 APEH MCM8 PDE4D SLC68A1 ZNF547 GOLGA3 TET1 TRIM37 PHKA2 AQR SOS2 ZNF532 GPS1 ORAI1 SPOCD1 DEDD2 CLINT1 CEP97 THBS3 CALCR
LIPA LAP3 MYL11 DCTPP1 KCNJ3 MRPL57 CIPC HYI PFDN2 BBLN TRIT1 NFATC3 PDF PRRG2 PALLD MROH7 ZNF706 UBP1 MIER2 P4HA1 ERMAP PDZD8 ADGRG6 GPR107 KLHL29
EPB41L5 NDUFB6 YIPF7 CLCN7 ZNF524 KMT5A TNS1 SLC25A16 CEP83 NARS1 ZNF783 ELL3 FBXW8 TLN1 SMG6 DNAAF4 SUPT5H TMEM39A DDX50 PSMB5 HS1BP3 RNF187 DNAJB6 TK2 H2AJ
DERL2 PARP9 SMARCAL1 FIRRM CEACAM8 TRPM3 MTPN MCMBP TSLIG2 HMGN2 RAP1GAP2 LRCH3 PRR23A KLHDC10 GNG3 TMEM258 C2CD2L ZDHHC3 ERH MPV17L2 PRMT6 SAE1 ULK1 ARHGEF11 ZNF582
CRIPAK SUCO GINS3 RBM7 LRWD1 USP48 SLC30A4 CYB5D2 OSGEPL1 RMC1 CTTNBP2NL LCE1C NLN NR2F2 ROBO4 OGDHL KTI12 APEX1 WAPL HBEGF CHMP4A HSD17B6 BORA POLR3G PLEKHA3
PRSS16 EIF2B1 TMEM72 RNASEH1 MTDH DNAJC17 YTHDF2 TDRP LIMS1 S1PR1 EIF2S3 ARL15 E2F6 RAB21 TMCO4 HEXIM1 HSD11B2 SRRM1 ARL6IP6 PKP1 POP5 LUC7L CKAP2 OST4 TMEM183A
GFI1B RAB11FIP5 DBNDD2 NDUFAF7 TSC22D2 TFAP2C ACVR2A MEIS3 ZNHIT3 GANC OR2AT4 DPCD AHI1 WDR12 GRHL2 GDPGP1 GEMIN8 UPF1 TEN1 UBL3 CLIC4 CFAP263 TBC1D30 ARL6 METAP1D
CREB1 TNC MAN1A1 TTL EHMT1 CCDC69 DOT1L ELFN2 PPP5C AK4 FOXK1 CDC42 DIABLO RPL5 PPP2CB TCEA2 HSPA2 TRIM46 LIFR CD274 NIPA1 MAP3K8 STX10 HPS3 IL5
THUMPD2 PPP1R16A CRLF1 CASTOR3P AZIN2 GTF2I GRSF1 FUT3 MRTFB SPG7 TASP1 CIAO2B MIIP ATP11A DERA DIP2A ASIC1 ABCB8 FDXACB1 DENND2B EXOC5 CDC42EP1 SCAPER ACP7 PEX13
AXL GOLGA2 ERVK3-1 SEMA3E GID8 GPATCH3 HOXB3 STK4 TRMU DRC7 UNC79 CPED1 RLBP1 OR8B4 TMEM247 NDUFB1 TIGD7 FKBP9 NUFIP2 MRPL32 HDIP1 TTC8 PAMR1 INTS2 CDK13
PRRT3 GEMIN5 MAP2K2 SUMO1 HOXA4 ATP13A1 DHX37 LRP5L TMEM126B COX5B EIF3K BBS12 IRAK1 TDRD10 UBTD1 TECR F8A1 ADISSP COPS4 ISOC1 MARCHF8 RGS12 PSMA7 STOML2 CSAG1
CHKA MXI1 TRIM50 TCF15 ENTR1 FKBP6 RIMKLB EREG AP3S2 RAB2B YBEY HMCN1 ASB6 ZNF511 CDC42EP3 POLE3 PSME3 NUBPL ZBTB7B MAPKAP1 BANF1 ZMYM2 EPM2AIP1 PRR19 CMBL
ANKRD53 DNAJC9 MAP4K1 GTF3C4 ZNF596 MFSD1 RPL18A CPNE3 ATP9A MTM1 ZNF32 TMEM43 LRRC28 ZBTB43 TMEM131 LSM10 CNIH3 TXNDC5 ATP5MC2 COPB1 ZCWPW2 FPGS NACC1 TGFB1 GADD45G
SH3BP4 B4GALT4 TSPYL2 PIN1 LBHD1 USP45 SLC35E1 SNRPA1 ALG14 RFT1 CLEC16A COQ9 CD276 PTPRQ SLC25A27 CDC14A RWDD4 OSBPL6 TMA16 ARFGEF2 CEP152 KBTBD3 TATDN2 CDC25B NFU1
KIF13A DZIP1 PIERCE2 MAPK3 TBKBP1 DUSP16 ZNF24 HDAC8 SLC25A2 WNT7B ZNF321P COX10 RBM18 POLR3K SYS1 RNF181 ARMC1 ANKFY1 STARD10 TSTD3P SAR1A MCOLN3 FAM220A PTGR1 PITX1
DYRK4 MEPCE SYT7 MAPK8 GTF2F1 TSPO GPN2 H3-3A EAF2 MSH3 BTBD7 SLC44A2 CSTB WIF1 KCNH8 PSMD10 HCFC2 TMX2 MACROH2A1 SLFN5 RNF11 RNF149 ANOS1 PRPSAP1 XPNPEP1
IDH3G TSLIG3A FASTKD5 XYLT2 ZNF574 TSPAN17 UBE2E3 ATL3 PASK SIAH1 WIPF2 FOXP4 RAB3A ZNF721 PIGT TP53BP2 UQCRC1 GORAB XKR9 PMS2 KLHDC9 GTPBP1 METTL15 GALK1 ATMIN
ARHGAP32 ZNF426 COA5 ZSCAN30 MEX3D CCT6B POLR3B PEX1 IGFL4 CCDC112 RHOV EEIG2 DPY19L4 THAP7 YWHAE ARRB1 PSME4 FAHD2A DAPK3 FOXP1 TBC1D20 TCF7L1 TMEM64 FYRD1 MYDGF
MRPL4 FANK1 UPP2 CUL3 TNFAIP3 MIER1 JPT1 TMEM214 PANK3 YBX3 PARK7 MACROD2 CREBBP VPS13D RPS6 CLCN1 NDUFB9 PYCR2 DNAJC5G LYPLA1 TAF13 CETN2 VAPA GABPB1 NSUN4
PURA SUPT16H HIBADH ATG7 ARRB2 GLS2 FKBP14 CLOCK PRICKLE3 ALS2CL APLP1 SEC31A PHYH TRIM2 PGAP4 DRC1 DHRSX DNAAF6 JMJD1C IZUMO4 SLC38A1 PPP2R2A EEF1B2 PTBP2 NBEAL1
TNPO1 SLC25A32 TARDBP MORF4L2 LMBRD2 ZBTB38 INCA1 NAT10 TCAF1 STK17B NKTR MAST3 HNRNPR ZNF397 DUS1L BUD23 MAIP1 FSD1L EGFL7 MORN1 JSRP1 ZNF550 ARPC3 ACTR2 RPAP1
UTP4 KIN GADL1 RMDN3 SACK1B SCYL3 PAAF1 B3GNT9 LIX1L HNRNPU PARS2 LAMTOR2 IDNK FNBP1L ZNF597 PCBP4 BPHL NEDD8-MDP1 SPSB2 SNAPC4 PRPF3 TUBA4B TRIM28 KBTBD2 DNMT1
ABHD17B SUPV3L1 CILK1 PSD GATM ZNF80 PHF13 MPHOSPH10 HYOU1 MYO6 IGHMBP2 FAM199X SEC61G SS18 ZBTB9 GOLT1B SWT1 ATP6V0D1 DPH3 PAQR3 USHBP1 ERICH3 TOX4 RSL24D1 LZIC
AKAP11 MGAT5 ECHDC2 ZNF593 SLC33A1 ZSCAN20 SLC4A8 VTI1A HECTD4 SSNA1 CIB2 GRK4 FXYD7 TRMT44 CSRNP2 BARX2 STAT1 TMSB10 C8G SLC25A30 EIF3H DNAJB11 UST PANK2 TSR2
ARHGAP4 ZNF669 ENO3 PACS1 NUDCD3 SACK1F FAIM LETM2 ZUP1 KMT5B TTC21B MAZ SBNO2 IKBIP MRC2 CRYBG3 EFHD2 VMAC S100A1 TSNARE1 CARMIL1 ZNF273 TBC1D2 CDIN1 ANAPC15
PAIP2 CALM3 FAAP100 PON1 ZNF766 CERS5 CNKSR1 ACAD11 MMP16 TRPM2 RRAS2 MRPL22 AARSD1 GPR39 VPS26C ELOVL4 ULBP2 FMO5 FBXO15 ELAC2 VPS33B CGRRF1 PAOX ORMDL1 NAA60
EIF4ENIF1 SERGEF GALNT3 HIPK1 TCOF1 LAD1 VPS8 DRAP1 SEC61B RLF DLC1 IGFBP6 EBPL SAP30BP USP7 SCD5 MACROH2A2 ARHGEF18 ZNF277 ZNF26 RAP1GDS1 ACVR1 PAK2 VMA12 BRK1
BAIAP3 MRPL37 BCL7C COPZ1 FMR1 MRPL38 DHFR2 VPS54 TRPT1 DNAJB4 TMEM184B SVOPL TPRN PQBP1 USP36 CTBP1 METTL3 GJB3 PEX19 KLHL27 RBSN VSIG10 TADA3 YARS1 ISCA1
MYOCD BCDIN3D MEIG1 ATAD3B C22orf23 CRACDL MBNL1 MRPS25 NUPR2 UFM1 CLMB BRF2 TTLL9 ANKRD42 SCRT1 SESN2 POU6F1 NLRP2 C11orf91 PITHD1 MARCO ARHGEF12 FTSJ1 PLEKHM3 SORT1
STXBP3 TMEM107 RAPGEFL1 PDSS1 SLC9A6 HIRIP3 JAGN1 GSDMA MIF OCRL PROS1 DPH6 MRPS30 TLE4 PLAA TENT5A RPUSD4 GSR UBE2R2 BCL9L MRPL27 KHDRBS3 GMDS AIP PIGO
DUSP23 CCDC43 BRME1 CSTPP1 PATL1 ZNF45 COG1 MGAT5B BCKDK BCAR1 DDX60L CBL CALD1 HYCC1 TOR1AIP1 ANKRD40CL IGSF9 GRIP1 BTC RPH3AL RDH10 ZNF527 ANKRD18B LEFTY2 MMP14
PDE6D SKP1 STRN4 CRNKL1 ST3GAL2 SUGCT HCCS KIAA0232 LRRC59 MAN2C1 HPS1 ABHD10 ERCC4 SUCLA2 TBL1X DCAF15 SLK TMEM131L TMEM167A EVC2 SHOC1 TRNP1 NADK2 MRFAP1L1 RNF113A
TAF5L TUFM VIPAS39 DUSP18 TBXA2R DUSP6 SERINC3 EMC8 R3HDM1 SLC37A1 RNF144B MECR CFAP43 BFSP1 C10orf143 OXNAD1 WDR27 MOCOS GFOD2 ZCCHC9 HEXA CCDC86 HADHB TBCCD1 ZNF654
RAB22A ANKHD1 PMF1 PIPOX DHCR7 IKBKG PIGA ARL5B THYN1 IKZF2 GTF3C2 CD320 SORBS3 TIMM21 UBE2Q1 FAF2 UBXN2A IL17RC KCNH3 GRPEL1 SFSWAP MMS19 KLHL24 NSUN2 HOOK2
STARD3 KRT86 NSUN3 NSUN7 OPRL1 APLF SLC5A3 KATNBL1 FAM9C WDR18 C18orf54 R3HCC1L MRPS18A TPM4 OSGEP GHR ITK RAB11FIP4 MTERF4 ACOT7 HMGN4 SERPINB1 PDLIM2 LYRM1 BIRC5
ABR ATP13A3 LAMB3 GDI2 DENND1A GPAM H2AC11 JAK2 FGD4 MGA ADGRA2 CASP3 EXOC6B TMEM138 TRMT61B STON2 WRNIP1 ANKRD39 JAM3 PRR14L TBC1D16 CARD10 CLDN3 MT1F FTL
HTD2 EXOC2 NPHP4 RNF121 PRSS22 CETN3 ARL6IP4 PIEZO1 INSM2 NFIB ADSL SLC39A9 ZGRF1 TTLL3 NDUFA12 G2E3 POM121L2 ANKRD13C-DT ZNF432 FNIP1 SLC25A13 CCS FBXO3 CFAP77 WRAP53
SMIM14 TSR3 USP53 CCT7 SMCR8 ACRBP SUOX CDC23 CALR3 HIGD2B NEURL2 MAP4K2 RIC1 SH3D19 PNKP PATL2 CLTC PPP2R5B MAPK1IP1L SLC19A1 ERBB3 LSG1 EXOC3L1 BTG2 FRAT1
ZNF48 ZHX1 TMEM169 STAC EVI5 TM2D1 TBC1D22B RILPL1 CASTOR1 BUD13 RNPS1 PLIN3 METTL25 CTSH NPY SLC25A37 AHCY FBXO31 PML CYP2W1 TCP1 SESTD1 SS18L1 CNOT1 SCNN1D
BAZ2B NAT14 PSME1 ZNF454 ASL TVP23B FCHSD2 MPST IL18R1 DLGAP4 CLSPN C1orf174 STT3B ATP11B ARFGAP2 SF3B3 OSBPL11 GPAA1 FAM221B CHAF1B CCDC83 DOCK1 FAM241B TMEM14A CYYR1
DDIT3 KANTR ITGA4 SDHAF2 NUDT22 SPIRE1 INIP TANGO2 CSNK2A2 KCTD10 PUS1 RELL1 RNFT2 RHEB ATP8A1 MAPKAPK5 ANG IFT27 SENP3-EIF4A1 CISD1 UBE2C ESR2 LRP2BP ESRRA SPMIP8
ZNF232 CHIC1 PPRC1 SAMD10 MINK1 THUMPD3 DPF3 ADAR MRM3 ZNF587 CDKN1B ZNF581 RGS9BP MOB3C ECT2L GK5 GPBP1L1 MGAT1 GTPBP8 VCF1 RBM17 UTP25 IPMK GFM1 DPF2
ATOSB TAPT1 CABIN1 SNRNP70 UEVLD ANXA7 WNT9A DOC2A PICK1 HMBS AKIRIN1 AHCYL2 MBD2 RCN3 MYO5A THOC7 DAO PIGK MRAP2 PEX5 YWHAG MARCHF2 SPTBN5 PPME1 FAM24B
ETV3 ARL16 MACF1 CNGA1 BLOC1S5 AP5S1 CPQ SCP2 ANKRD33B DUS2 RBMX VWA8 BMPR2 QKI CCHCR1 NEU3 VIRMA PTCD2 MT4 RPAP2 SSBP1 KLF10 C5orf67 PPP1R16B KLHDC4
SRD5A3 PECR SLBP EIF2D CCDC61 SMTN GLCE NPW USP29 EPHB3 CXorf58 SGMS2 DELE1 CEBPG CAPRIN2 DHRS3 DPH5 QSOX2 B3GLCT C9orf40 HMGCS2 RWDD3 MED31 LNX2 SRRT
EIF4EBP1 GLB1 TAF1B RBAK DTWD1 SLC27A3 HSP90AA1 FUS CSTF2 ECSIT FAM193A ACTN4 RAD51C SRPRA SMAGP CHAC1 CD72 CAPN15 SHANK2 AP1G1 CD63 ZNF34 CCDC138 KAT6B TRIP13
ANTXR2 NPAT TOM1L1 BRI3 CSPG4 SPPL2B ZNF639 CENPE MATCAP1 TBC1D25 WDTC1 CYP4V2 LMTK2 RAD51 PRMT1 TTC19 TOR1A KRT10-AS1 CDK3 CDC40 ISG15 LAMP2 PFDN5 RTN4IP1 WNT2
ANKRD17 ZSCAN21 RUVBL1 RNASE4 HDHD2 CMTM3 APIP SETDB1 SH2B1 GDAP2 NSRP1 RPL35 AK1 MINDY1 ZNF570 NOXO1 IL4I1 ITPKA ARVCF TMEM120B SLC39A8 CD44 LPIN1 SLC25A22 PPM1N
BTK UBXN2B DLX1 ATRIP NIPBL DCPS PRORP PSMB1 NRDC ZFYVE27 TRIB2 RIPK2 BTAF1 ZNF580 THSD8 ARF1 NCOR1 TGFB2 UFL1 ZDHHC4 RABGAP1 STOML1 LIG3 PTPN3 SLCO4A1
FOXJ3 TSHZ1 RHOC TMEM222 CNEP1R1 TNRC6C RBM19 MARCHF5 ARID3C NRP1 MAP3K10 PLK2 GNG4 NUP160 CNOT7 RRP15 TCEAL9 GVQW3 ZNF221 RBX1 SMARCA2 DCTN1
